Organism: Homo sapiens
Source: miEAA, miRTarBase mature

microRNAs (65):
- hsa-miR-1185-1-3p
- hsa-miR-3123
- hsa-miR-524-5p
- hsa-miR-4252
- hsa-miR-6134
- hsa-miR-4666a-3p
- hsa-miR-7844-5p
- hsa-miR-5700
- hsa-miR-33a-5p
- hsa-miR-1827
- hsa-miR-4768-3p
- hsa-miR-4446-5p
- hsa-miR-7112-3p
- hsa-miR-5694
- hsa-miR-769-5p
- hsa-miR-6849-3p
- hsa-let-7a-3p
- hsa-miR-4649-3p
- hsa-miR-549a-3p
- hsa-miR-6516-5p
- hsa-miR-520d-5p
- hsa-miR-98-3p
- hsa-miR-4789-5p
- hsa-miR-7157-3p
- hsa-let-7f-1-3p
- hsa-miR-4755-5p
- hsa-miR-300
- hsa-let-7b-3p
- hsa-miR-548e-5p
- hsa-miR-503-5p
- hsa-miR-4453
- hsa-miR-3658
- hsa-miR-3689d
- hsa-miR-3926
- hsa-miR-1294
- hsa-miR-7854-3p
- hsa-miR-31-5p
- hsa-miR-4680-5p
- hsa-miR-3672
- hsa-miR-6737-3p
- hsa-miR-561-3p
- hsa-miR-455-3p
- hsa-miR-5008-3p
- hsa-miR-5680
- hsa-miR-5006-3p
- hsa-miR-4538
- hsa-miR-4433a-3p
- hsa-miR-548s
- hsa-miR-33b-5p
- hsa-miR-653-5p
- hsa-let-7f-2-3p
- hsa-miR-7158-3p
- hsa-miR-16-5p
- hsa-miR-3190-5p
- hsa-miR-4786-5p
- hsa-miR-6883-3p
- hsa-miR-381-3p
- hsa-miR-1185-2-3p
- hsa-miR-6499-3p
- hsa-miR-6864-3p
- hsa-miR-203b-3p
- hsa-miR-586
- hsa-miR-653-3p
- hsa-miR-4711-5p
- hsa-miR-6851-5p

microRNA set: PAPOLG
